TOM1 (Homo sapiens): relations recorded in MSigDB transcription factor motif sets

TOM1 has its expression controlled by MAX; MYB [PMID 9135152, 11792321]; MYC; MYOG; PCBP1; SP1; SREBF1.